# neurodevelopmental disorder with dysmorphic facies and distal limb anomalies

Organism: Xenopus tropicalis
Source: Alliance of Genome Resources disease annotations
Evidence codes: IEA electronic annotation

An autosomal dominant intellectual developmental disorder characterized by developmental delay, intellectual disability, speech delay, postnatal microcephaly, and dysmorphic features that has material basis in heterozygous mutation in the BPTF gene on chromosome 17q24.2.

Associated genes (1):
- bptf (bromodomain PHD finger transcription factor): implicated via orthology, IEA based on BPTF (Hsa), Bptf (Mmu)

Identifier: DOID:0070514
Synonyms: NEDDFL
Parent terms: is a autosomal dominant intellectual developmental disorder
